chronic leukemia
Homo sapiens, Harmonizome dataset DISEASES Text-mining Gene-Disease Association Evidence Scores

A leukemia that develops slowly. (Human Disease Ontology, DOID_1036)

Set type: disease
Association: gene-disease associations from automated text-mining of biomedical literature
Measurement: association by text-mining

Genes (623):
CD5, CD38, IGH, IGHV5-51, CD19, TCL1A, CD52, CD22, TP53, CD79B, ATM, SLC35B2, ACP3, IGHV3-21, CD40, ITGAE, CD40LG, IGHV1-69, SYK, IGHV4-39, BCL3, IGHV3-9, CCND1, CLLU1, IL2,
BTK, CDA, IFNA1, IGHV4-34, CD4, ITGAX, CD37, BCR, DLEU2L, BCL2, B2M, BAX, ADA, IGKV2-30, IGHJ6, IL2RA, ATR, IGKV1-39, AICDA, SIGLEC10, NOTCH1, IL4, COLEC10, CD7, BCL2L1,
CXCL12, ROR1, B3GAT1, XIAP, DCK, CD27, ANXA5, BCL6, CD79A, CD80, CD34, IFNA2, TNF, FMOD, TNFSF13B, IGHJ3, AKT1, DLEU1, ZAP70, ADAM29, CD200, BIRC3, MTCP1, FCMR, PAX5,
BCL2L11, LYN, NT5E, NCAM1, CD72, HCLS1, MDM2, CLEC12A, CSF2, PNP, ICAM1, STAT3, CCR7, IRF4, FUT4, ITGAL, BCL11A, CD33, HLA-G, IGHV4-59, CXCR5, SOX11, LEF1, IGHV3-7, CD2,
PTPRC, CASP3, LCK, CD86, TCL1B, RB1, BCL11B, ITGAM, SP140, HRAS, CCND2, TLR9, FCRL1, TK1, CD74, SPRYD7, CD44, IGLJ2, CCL19, MNDA, IGKV1-5, IGHJ5, CD160, TNFSF10, IPO4,
CASP8, ARHGAP20, IGKV1D-42, RFC1, CHL1, IGHV1-8, DNTT, IBTK, TRAC, MCL1, MS4A1, SLITRK1, REL, CD69, PAX2, DGUOK, OAT, CDR2, ITGA4, CD70, CFAP90, IGKV3-20, LPL, FCRL5, SEPTIN10,
CD58, BIRC5, CD9, PDE7B, FCER2, CD24, PLEKHA2, CXCL13, NOTCH2, NOTCH2NLA, CD8B, IGHV3-74, USP32, ACOXL, CARS1, CCND3, TFRC, MIR223, DAPK1, HLA-C, GZMB, CDK9, STAT1, SF3B1, PDE3B,
PDE4A, PDE7A, HLA-A, IGHJ4, SELL, KCNRG, CDKN1B, WNT16, MRO, SLC29A2, ABCB1, IL6, ABCB4, PARP1, FGF2, FCRL2, YPEL5, TLR7, BLNK, NDUFAB1, MYD88, CCL4, IGKJ2, IGHV1-18, IGKJ1,
IGHV2-5, IFNA10, BST1, POT1, PRDM1, FMNL1, BMF, CD59, SEMA4D, HDAC9, OCA2, PRKDC, SLC29A1, TRGV8, TRGV2, AGPAT4, IGHV3-72, MRPL50, TRGV7, IGHV3-48, DPH7, IGKV3-11, TRGV11, PIK3CD, FLT3,
CDKN2A, BCL2A1, AGO2, CHST9, IL10, CCL3, PHYH, SETDB2, CCL21, JAK2, FCRL6, PRAME, RAI2, CDK7, CDR1, JUN, PCGF6, EFNA4, FASLG, TRBV2, ANKRD34B, CASP9, CD6, VCAM1, C11orf21,
TNFRSF1A, OGFOD1, ITGA5, NT5C2, CD55, USE1, NIBAN3, H2AC6, HACD4, TNFRSF13C, P2RX7, CD247, ALPG, BTG4, ALPP, ALPL, IGLV7-43, TNFSF8, OSBPL3, JAK3, ZFYVE19, RELA, TNFRSF10A, PLXNB1, SRC,
GRB2, HMMR, TRAF1, NPTXR, TYRO3, CXCR4, LSP1, IL3, DIABLO, IPCEF1, RELB, GALNT11, GUCY1B2, NUP155, MIR19A, FXYD5, CALM1, FN1, H2AX, APAF1, DOCK10, ACP5, TRAF5, FSTL3, MIR17,
IGHV3-64, EIF2AK3, FOXP3, PRKAG1, PEG10, PDLIM7, PKHD1L1, PPP2R5C, CRY1, ENTPD2, ARHGAP27, ARHGAP23, MARCKSL1, OARD1, CDK4, ABL1, PIDD1, CXCR3, DEK, PDE1B, FOS, C6orf15, N4BP2, GRAMD1B, C1RL,
ICAM2, VEGFA, ALB, CD276, BIRC2, WNT9A, CXCL9, IGHV3-11, ZMAT4, ZNF101, FLT1, PTPA, ARHGAP12, TGFB1, IL1B, SBF1, MAP3K20, HBA1, BCL7C, EPO, FCRL3, ST13, PIGA, CD83, RCBTB1,
PIM2, BKGD, CD1D, MTOR, KLRK1, ANGPT2, HBA2, PHLPP1, IGLJ3, ANXA1, PIBF1, PRF1, CARD11, PTGR2, IGLV1-44, CDK2, IL1A, CSF3, CDC42EP3, TMEM176A, VENTX, EEF2, SH2D1A, DOK1, LTA,
DPF3, TRAF3, AKAP17A, WNT3, LHX1, NFKBIA, IL2RB, FUCA2, TARP, FCRL4, TRIM8, IL21, TXN, LAG3, BRWD3, NSA2, MIR21, NFKBIE, VAV1, IL3RA, PTPRJ, SLC3A2, RACGAP1, FER1L4, HIVEP1,
ARHGAP25, TIA1, CCDC50, CMBL, IL7, BCL10, TRIM13, ETV5, PRAP1, BIRC7, S1PR1, MYC, GUSB, PDIA6, FARP2, SYNJ2, PCNA, FBXW10, SMG6, H2AC14, H2AC7, H1-2, H2AZ2, SERPINI2, H2AB2,
H2AB1, MACROH2A2, H2AJ, H2AC12, ARHGAP19, IFNA21, H2AC17, CD84, IL15, NFKBID, MPO, MYBL1, H2AC4, H2AC8, ATG2B, TUG1, FOXP1, CFLAR, IGLV3-21, FADD, THRAP3, PREB, ZHX2, AIFM1, H2AC11,
ITGA3, HPX, MALT1, TNFSF9, XCL2, LYZ, TBX21, ARHGAP4, GNGT2, POU3F1, IFNA17, RPA2, IGHV3-30, SEMG1, HSP90AA1, ALK, U2AF1, LPO, TERT, CD81, CD68, RAD51, PDE4B, SDC1, FCGR3A,
PMAIP1, MIR222, TP53I3, GMIP, THPO, RCC1, BCL2L12, TMEM176B, MACROH2A1, GALNT16, ZNF280B, APRT, GSTA3, CILK1, ABI3, REM1, GSTA2, GSTA4, NAAA, ADK, ZBTB4, GSTA1, GNG11, MS4A8, IGHD3-10,
XBP1, IL2RG, FCGR1A, SUSD2, CD8A, STAT5B, COX6B1, FOLR3, HLA-DRB1, FCRLA, BAG1, FUCA1, MTERF1, ARHGAP32, CHST8, MAF, TIGAR, ARHGAP22, ARHGAP17, NFKB2, ZRSR2, MMP9, CAPN1, RNASEH2A, CD180,
MS4A4A, GADD45A, CD48, CARD6, WNT5B, JAK1, RAB11B, AKAP13, NR3C1, CR1, KLRC4, P4HB, CARTPT, CDKN1A, DMRT2, GADD45B, ARHGAP9, BBC3, LILRA4, TNFSF18, MKI67, COBLL1, YARS1, ULBP1, DPH5,
FCGR2A, MARCKS, CCR6, TNFRSF18, CD28, ACOX3, TOP1, CRNN, ANG, DCTD, WNT10A, PANX3, CCR5, BIRC8, DPP7, TNFAIP3, ICAM3, IFNGR2, CFAP20, FGR, IGHA1, SRGAP1, DROSHA, PTEN, LAMP1,
ULBP2, PIK3IP1, PLD1, MICA, SOX14, MYO1G, LCP2, MYCN, CDC42, RAC3, COX7B, CMC4, SESN1, CD244, SULF2, ANAPC1, IGLV1-50, RAC1, BID, RAD51D, SERBP1, CHPT1, SCX, DVL2, CSF1R,
NFAT5, STAT6, PPP2R5E, IGLV1-36, RASSF7, MAPK1, PLEK, PLCG2, IFNB1, RAB1A, AXL, COX6C, RASSF3, ARHGAP24, ZBTB25, POU2AF1, CXCL8, ENC1, CTLA4, RPS6KB1, JAG2, MIR107, RAD51AP1
